# oxazepam

Organism: Homo sapiens
Source: DSigDB
Evidence: approved drug, PubChem bioassay activity

Targets (20):
- AR (androgen receptor): Potency 6.1628 uM; Potency 11.8832 uM; Potency 23.0875 uM; Potency 24.3118 uM
- ESR1 (estrogen receptor 1): Potency 0.6682 uM
- GABRA1 (gamma-aminobutyric acid type A receptor subunit alpha1)
- GABRA2 (gamma-aminobutyric acid type A receptor subunit alpha2)
- GABRA3 (gamma-aminobutyric acid type A receptor subunit alpha3)
- GABRA4 (gamma-aminobutyric acid type A receptor subunit alpha4)
- GABRA5 (gamma-aminobutyric acid type A receptor subunit alpha5)
- GABRA6 (gamma-aminobutyric acid type A receptor subunit alpha6)
- GABRB1 (gamma-aminobutyric acid type A receptor subunit beta1)
- GABRB2 (gamma-aminobutyric acid type A receptor subunit beta2)
- GABRB3 (gamma-aminobutyric acid type A receptor subunit beta3)
- GABRD (gamma-aminobutyric acid type A receptor subunit delta)
- GABRE (gamma-aminobutyric acid type A receptor subunit epsilon)
- GABRG1 (gamma-aminobutyric acid type A receptor subunit gamma1)
- GABRG2 (gamma-aminobutyric acid type A receptor subunit gamma2)
- GABRG3 (gamma-aminobutyric acid type A receptor subunit gamma3)
- GABRP (gamma-aminobutyric acid type A receptor subunit pi)
- GABRQ (gamma-aminobutyric acid type A receptor subunit theta)
- NR3C1 (nuclear receptor subfamily 3 group C member 1): Potency 39.2429 uM
- PPARG (peroxisome proliferator activated receptor gamma): Potency 44.0313 uM
